Gene set: endosome to lysosome transport (GO:0008333)
Species: Drosophila melanogaster
Database: FlyEnrichr library GO Biological Process GeneRIF
Set type: genes linked to the term through PubMed papers that mention both

Genes (17):
- sky (skywalker)
- aPKC (atypical protein kinase C)
- Trpml (Transient receptor potential cation channel, mucolipin)
- hook (hook)
- slmb (supernumerary limbs)
- Usp8 (Ubiquitin specific protease 8)
- Hrs (Hepatocyte growth factor regulated tyrosine kinase substrate)
- Atg6 (Autophagy-related 6)
- Osi21 (Osiris 21)
- wash (washout)
- scrib (scribble)
- Uvrag (UV-resistance associated gene)
- Rab11 (Rab11)
- mys (myospheroid)
- Pi3K59F (Phosphatidylinositol 3-kinase 59F)
- Lrrk (Leucine-rich repeat kinase)
- l(2)gd1 (lethal (2) giant discs 1)
